Set: (1S)-Hydroxy-(2S)-glutathionyl-1,2-dihydronaphthalene
Species: Homo sapiens
Database: Harmonizome dataset HMDB Metabolites of Enzymes
Description: A peptide that has formula C20H25N3O7S. (Chemical Entities of Biological Interest Ontology, CHEBI_34000)
Link: http://www.hmdb.ca/metabolites/HMDB60302
Set type: metabolite
Association: protein-metabolite associations by manual literature curation
Measurement: association by literature curation

Genes (19):
GSTA2, GSTO1, MGST1, GSTP1, GSTM2, GSTT2B, MGST3, GSTA1, GSTA4, GSTA5, GSTM3, GSTM1, GSTM5, MGST2, GSTT1, GSTO2, GSTK1, GSTM4, GSTA3
